Organism: Rattus norvegicus
Source: Reactome, Enrichment Map gene sets
Note: members projected from human orthologs

Genes (36):
Atr, Atrip, Dclre1a, Dclre1b, Eme1, Eme2, Ercc1, Ercc4, Faap100, Faap20, Faap24, Fan1, Fanca, Fancb, Fancc, Fancd2, Fance, Fancf, Fancg, Fanci, Fancl, Fancm, Haus3, Mus81, Rpa1,
Rpa2, Rpa3, Rps27a, Slx1b, Slx4, Ubb, Ubbl1, Ubc, Ube2t, Usp1, Wdr48

Pathway: Fanconi Anemia Pathway
Identifier: 10186611
